endosalpingiosis
Xenopus laevis, Alliance of Genome Resources disease annotations

A female reproductive system disease characterized by the growth of fallopian tube-like epithelium outside the fallopian tube.

Identifier: DOID:11427
Parent terms: is a endometriosis
Evidence codes: IEA electronic annotation

Associated genes (2):
- smad2.L (SMAD family member 2 L homeolog): implicated via orthology, IEA based on SMAD2 (Hsa)
- smad2.S (SMAD family member 2 S homeolog): implicated via orthology, IEA based on SMAD2 (Hsa)
